Organism: Mus musculus
Source: Enrichr library MGI Mammalian Phenotype Level 4 2024
Set type: genes associated with a phenotype
Resource: http://www.informatics.jax.org/

Genes (67):
- Cfh (complement component factor h)
- Rho (rhodopsin)
- C3ar1 (complement component 3a receptor 1)
- Hsp90aa1 (heat shock protein 90, alpha (cytosolic), class A member 1)
- Lrp5 (low density lipoprotein receptor-related protein 5)
- Fam161a (family with sequence similarity 161, member A)
- Crx (cone-rod homeobox)
- Sdccag8 (serologically defined colon cancer antigen 8)
- Irf3 (interferon regulatory factor 3)
- Cep250 (centrosomal protein 250)
- Cep78 (centrosomal protein 78)
- Eml1 (echinoderm microtubule associated protein like 1)
- Nmnat1 (nicotinamide nucleotide adenylyltransferase 1)
- Sod1 (superoxide dismutase 1, soluble)
- Mfrp (membrane frizzled-related protein)
- Tubgcp4 (tubulin, gamma complex component 4)
- Reep6 (receptor accessory protein 6)
- Adam9 (ADAM metallopeptidase domain 9)
- Rab28 (RAB28, member RAS oncogene family)
- Rpgr (retinitis pigmentosa GTPase regulator)
- Fam151b (family with sequence similarity 151, member B)
- Enkd1 (enkurin domain containing 1)
- Cyp4v3 (cytochrome P450, family 4, subfamily v, polypeptide 3)
- Ttll5 (tubulin tyrosine ligase-like family, member 5)
- Impg2 (interphotoreceptor matrix proteoglycan 2)
- Adrb2 (adrenergic receptor, beta 2)
- Rpgrip1 (retinitis pigmentosa GTPase regulator interacting protein 1)
- Cacna1f (calcium channel, voltage-dependent, alpha 1F subunit)
- Myo7a (myosin VIIA)
- Ctnna1 (catenin alpha 1)
- Mef2d (myocyte enhancer factor 2D)
- Agpat3 (1-acylglycerol-3-phosphate O-acyltransferase 3)
- Rp1 (retinitis pigmentosa 1 (human))
- Rpe65 (retinal pigment epithelium 65)
- Arl2bp (ADP-ribosylation factor-like 2 binding protein)
- Rs1 (retinoschisis (X-linked, juvenile) 1 (human))
- Prom1 (prominin 1)
- Mtnr1a (melatonin receptor 1A)
- Pcare (photoreceptor cilium actin regulator)
- mt-Nd6 (NADH dehydrogenase 6, mitochondrial)
- Ptpn6 (protein tyrosine phosphatase, non-receptor type 6)
- Cx3cr1 (C-X3-C motif chemokine receptor 1)
- Asrgl1 (asparaginase like 1)
- Pcdh15 (protocadherin 15)
- Grn (granulin)
- Clcc1 (chloride channel CLIC-like 1)
- Cnga1 (cyclic nucleotide gated channel alpha 1)
- Mir183 (microRNA 183)
- Samd7 (sterile alpha motif domain containing 7)
- Kl (klotho)
- Fscn2 (fascin actin-bundling protein 2)
- Tyr (tyrosinase)
- Cwc27 (CWC27 spliceosome-associated protein)
- Hkdc1 (hexokinase domain containing 1)
- Epor (erythropoietin receptor)
- Sirt6 (sirtuin 6)
- Rtbdn (retbindin)
- Gnat2 (G protein subunit alpha transducin 2)
- Cfap418 (cilia and flagella associated protein 418)
- Rp2 (retinitis pigmentosa 2 homolog)
- Rbp4 (retinol binding protein 4, plasma)
- Fmr1 (fragile X messenger ribonucleoprotein 1)
- Lztfl1 (leucine zipper transcription factor-like 1)
- Slc38a8 (solute carrier family 38, member 8)
- Slc4a5 (solute carrier family 4, sodium bicarbonate cotransporter, member 5)
- Prph2 (peripherin 2)
- THUMPD3-AS1

Gene set: Decreased A-Wave Amplitude MP:0012143
